# ZNF234 (zinc finger protein 234)

Organism: Homo sapiens
Source: ChEA3 tissue library, hematopoietic
Content: genes co-expressed with the factor in samples of this tissue

Co-expressed genes (300):
RP11-348A7.1, FOXP3, RP11-430G17.1, BRI3P1, CITED1, KRT8P28, MTND5P15, AC005336.5, RP11-313J2.1, AC104532.2, RARRES2P11, NPM1P19, RASGEF1B, ZNF808, DOLK, MPHOSPH9, GS1-165B14.2, RP11-801G16.2, RIMKLBP1, EEF1DP3, PPIAP7, RP11-325E5.4, SNX25P1, MTATP6P22, ASB10,
USP24, AC096921.2, CTD-2027I19.2, CYP2U1, RP3-395C13.1, TUBD1, BEND7, INSL3, YPEL5P2, ZBTB10, PTPN4, EPGN, PPIAP20, RP11-647O20.1, ZNF761, RP11-1023L17.1, LPP, MICAL2, ANKRD36, MTATP6P27, KRT17P1, ZNF211, NEK8, NPFFR1, TTC3P1,
FER1L4, ARHGAP42P4, SRSF6, AC024937.2, SHPRH, XXBAC-B444P24.10, FBXL4, GART, PRH1-PRR4, TCF23, CCNYL1, AC073065.3, RP11-597G23.1, KCNK3, INTS14, EXPH5, USHBP1, TNNT2, ZZZ3, AC005077.7, ZNF483, QTMAN, ALK, RAD51L3-RFFL, AC016712.1,
ZBTB20, KSR2, ACOT4, HTR1D, ABLIM1, ZCCHC4, CA6, CA5A, MOGAT3, FBXW10, CHD9, TMEM191C, NECTIN4, RP11-229P13.2, PDIK1L, BPHL, SLC9B1, SYNPO2L, KCTD19, RP4-669P10.19, AL049794.1, TINCR, NPHP3, NFXL1, RRN3P1,
RP11-145E5.5, AC110615.1, PDE4C, FER1L5, GGT6, MRPS18C, RBM22P2, ATCAY, TP53I3, MAS1, PLEKHD1, SULT2A1, HAP1, RFTN2, CABP4, CTC-543D15.1, SSTR2, PLCD3, ACOXL, TACC2, TMPRSS11B, SLC29A4, DENND2A, MOBP, ADAM29,
FBXO27, TRIM24, RP5-961K14.2, STMND1, TFAP4, SLC25A45, ELOCP33, CHST6, AVPR1B, CFAP74, CAGE1, RP11-455G16.1, GABBR1, RP11-617J18.1, MYH7B, GTF2IRD2, GALR1, CA14, TSPAN10, SLC28A2, ST8SIA3, NUDCD3, HOGA1, DRAXIN, HERC2P8,
RP11-651H2.1, ZNF556, GLB1L3, SULT1C2, CYP17A1, LRTOMT, IFT25, Z97634.3, PIGR, STRA6, KCNE4, HERC2P5, DSE, P2RX5-TAX1BP3, SARDH, TMEM130, GABPB2, ZNF843, OTUD6A, TSLIG3C, RERG, ALDH1L1, RP11-382D8.5, HAMP, SAMD5,
SLC7A14, AKR1D1, DACT3, LGI1, RP11-2I17.1, ERC1, COL27A1, ZNF382, ZNF383, ZNF969P, DNAH7, ICAM4, CORIN, AC110926.4, TRIM45, CLEC3A, AC012454.4, GALNT16, ODAPH, NPY6RP, PLA2G4C, AC092933.4, RPLP0P2, CCDC198, AC005176.2,
OPA3, AP006285.1, AP006285.2, PRKN, ARHGEF4, GPR171, FAM227A, PKP2, FLT3LG, STAC2, RIMS2, KCNIP2, ATP6V0D2, LDHAL6CP, DMC1, CTC-412M14.5, WDR93, POPDC1, RP11-44F14.1, AC009299.5, SPIRE2, LEP, SCIN, SEC14L6, SHISA2,
CYP3A43, AS3MT, CHRNB4, PROSER3, MAGEA10, GINS4, ADCY1, ZNF850, A1BG, SCN3B, RP11-749H20.3, STKLD1, NOS2P3, ANKRD40, BTBD10P2, GTF2IRD1, SCRG1, FGF22, MYO15A, RP11-19P22.2, TMEM209, HCAR1, C3orf70, NPM1P17, NDE1P2,
MGAT4C, TRMT10B, MOCS3, FITM2, EML1, C1orf141, MRPL37P1, CELA2A, GOLGA2P5, SH2D3A, RNF207, SLC26A8, LRRN4CL, WTIP, SAA2, RP11-266L9.1, CFAP221, HELLS, CYP4B1, MLPH, VSTM4, CTRC, LA16C-431H6.6, PCDHB1, DFFB,
LETM2, LCTL, MTFMT, MARVELD3, RP11-453E17.4, ZNF713, RNF223, TMC4, ACER1, TRAPPC2B, PLXDC1, FBXO48, UGT8, COL4A3, CDHR3, SPATA6L, PRR27, EYS, METTL21EP, SOWAHC, EXOC3L4, RAB42, KIR3DX1, OTUD7B, RP11-286N22.8
